Disease: nephrotic syndrome type 20
Species: Xenopus laevis
Database: Alliance of Genome Resources disease annotations
Description: A familial nephrotic syndrome that has material basis in X-linked renal disorder characterized by onset of steroid-resistant nephrotic syndrome and proteinuria in the first years of life in affected males.
Identifier: DOID:0070357
Synonyms: NPHS20; TBC1D8B-RELATED CONDITION
Parent terms: is a familial nephrotic syndrome
Evidence codes: IEA electronic annotation

Associated genes (1):
- tbc1d8b.L (TBC1 domain family member 8B L homeolog): implicated via orthology, IEA based on TBC1D8B (Hsa)
